Organism: Schizosaccharomyces pombe
Source: Gene Ontology annotations
Aspect: molecular function
Evidence codes: EXP inferred from experiment; IEA electronic annotation

Genes annotated directly (1):
- set9 (histone lysine H4-K20 methyltransferase Set9): enables, EXP (has input hhf1; part of mitotic G2 DNA damage checkpoint signaling) PMID:15550243; EXP (has input hhf3; part of mitotic G2 DNA damage checkpoint signaling) PMID:15550243; EXP (has input hhf2; part of mitotic G2 DNA damage checkpoint signaling) PMID:15550243; IEA

GO term: histone H4K20 trimethyltransferase activity
Catalysis of the reaction: L-lysyl(20)-[histone H4] + 3 S-adenosyl-L-methionine = 3 H+ + N(6),N(6),N(6)-trimethyl-L-lysyl(20)-[histone H4] + 3 S-adenosyl-L-homocysteine. This reaction is the addition of three methyl groups to the lysine residue at position 20 of the histone H4 protein, producing histone H4K20me3.
Identifier: GO:0140943
Synonyms: histone H4K20 trimethylase activity; histone H4K20 trimethylation; histone lysine N-trimethyltransferase activity (H4-K20 specific)
Parent terms: is a histone H4K20 methyltransferase activity
